Compound: Depo-medrol
Species: Homo sapiens
Database: DSigDB
Evidence: approved drug, ChEMBL activity

Targets (1):
- NFE2L2 (NFE2 like bZIP transcription factor 2): Potency 51.7 nM
